# regulation of glycogen catabolic process

Organism: Homo sapiens
Source: Gene Ontology annotations
Aspect: biological process
Evidence codes: IEA electronic annotation

Any process that modulates the frequency, rate or extent of the chemical reactions and pathways resulting in the breakdown of glycogen.

Genes annotated directly (2):
- PPP1CA (protein phosphatase 1 catalytic subunit alpha): involved in, IEA
- PPP1R3B (protein phosphatase 1 regulatory subunit 3B): involved in, IEA

Further genes annotated to more specific terms (4):
- ADCY10 (adenylate cyclase 10)
- PHKG2 (phosphorylase kinase catalytic subunit gamma 2)
- PHKA1 (phosphorylase kinase regulatory subunit alpha 1)
- INS (insulin)

Identifier: GO:0005981
Synonyms: regulation of glycogen breakdown; regulation of glycogen catabolism; regulation of glycogen degradation; regulation of glycogenolysis
Parent terms: is a regulation of carbohydrate catabolic process; is a regulation of glycogen metabolic process
Regulates: regulates glycogen catabolic process
Child terms with annotated genes: negative regulation of glycogen catabolic process (2); positive regulation of glycogen catabolic process (3)
